# snoRNA guided rRNA pseudouridine synthesis (GO:0000454)

Organism: Mus musculus
Source: miEAA, GO Annotations indirect mature

microRNAs (18):
- mmu-miR-294-3p
- mmu-miR-291a-3p
- mmu-miR-302a-3p
- mmu-miR-1971
- mmu-miR-378a-3p
- mmu-miR-5127
- mmu-miR-1981-5p
- mmu-miR-3110-5p
- mmu-miR-1896
- mmu-miR-302d-3p
- mmu-miR-105
- mmu-miR-295-3p
- mmu-miR-150-5p
- mmu-miR-302b-3p
- mmu-miR-3470b
- mmu-miR-3087-3p
- mmu-miR-434-3p
- mmu-miR-5125
